optic atrophy 9
Homo sapiens, GenCC gene-disease validity submissions

Identifier: MONDO:0014571

Genes (1):
- ACO2 (aconitase 2): moderate (autosomal dominant, Ambry Genetics); definitive (semidominant, ClinGen) PMID:22405087 PMID:25351951; limited (unknown, Labcorp Genetics (formerly Invitae)) PMID:25351951 PMID:28559085; strong (autosomal recessive, G2P) PMID:25351951 PMID:28545339; 1 more
